PIMREG (Homo sapiens): relations recorded in curated interaction databases

PIMREG interacts with ACAD11 (BioGRID) [PMID 26186194]; AGTRAP (IntAct/BioGRID) [PMID 25416956, 26871637]; APP (BioGRID) [PMID 21244100, 21832049]; ARMC7 (IntAct/BioGRID) [PMID 32296183]; BEND5 (IntAct/BioGRID) [PMID 26871637]; CALM1 (BioGRID) [PMID 33961781]; CALM2 (BioGRID) [PMID 33961781]; CALM3 (BioGRID) [PMID 33961781]; CCNDBP1 (IntAct/BioGRID) [PMID 25416956, 26871637]; CEP70 (IntAct/BioGRID) [PMID 25416956, 26871637]; CLEC3A (BioGRID) [PMID 33961781]; CMTM5 (IntAct/BioGRID) [PMID 26871637]; CSNK2B (IntAct/BioGRID) [PMID 32296183]; DIS3 (BioGRID) [PMID 33961781]; DOCK8 (IntAct/BioGRID) [PMID 26871637]; EMD (IntAct/BioGRID) [PMID 32296183]; GOLGA2 (IntAct/BioGRID) [PMID 26871637]; HDAC1 (IntAct/DIP) [PMID 18757745]; HDAC2 (IntAct/DIP) [PMID 18757745]; HOOK2 (IntAct/BioGRID) [PMID 26871637]; KRT40 (IntAct/BioGRID) [PMID 25416956, 26871637]; MAL2 (IntAct/BioGRID) [PMID 26871637]; MTA1 (BioGRID) [PMID 33961781]; MTA2 (IntAct/DIP/BioGRID) [PMID 18757745, 33961781]; NOL6 (BioGRID) [PMID 33961781].
PIMREG interacts with PICALM (BioGRID) [PMID 26186194, 33961781]; PRNP (IntAct/BioGRID) [PMID 18482256]; PTBP3 (IntAct) [PMID 22575643]; RAF1 (BioGRID) [PMID 36244648]; RBBP4 (IntAct/DIP) [PMID 18757745]; RBBP7 (IntAct/DIP) [PMID 18757745]; RINT1 (IntAct/BioGRID) [PMID 26871637]; S100A2 (BioGRID) [PMID 33961781]; S100B (BioGRID) [PMID 33961781]; SIAH1 (IntAct/BioGRID) [PMID 26871637]; SPAG5 (IntAct/BioGRID) [PMID 26871637]; SSX2IP (IntAct/BioGRID) [PMID 25416956]; TDRD7 (IntAct/BioGRID) [PMID 26186194, 28514442, 33961781]; TFCP2 (IntAct/BioGRID) [PMID 25416956]; TRIM27 (IntAct/BioGRID) [PMID 25416956, 26871637]; TTC19 (BioGRID) [PMID 26186194, 33961781]; VPS52 (IntAct/BioGRID) [PMID 26871637]; YWHAE (BioGRID) [PMID 16260042]; ZRANB1 (BioGRID) [PMID 35944360]; ZYG11B (IntAct/BioGRID) [PMID 28514442].